Gene set: MP_ABNORMAL_SPLEEN_SECONDARY_B_FOLLICLE_MORPHOLOGY
Species: Mus musculus
Database: MSigDB 2026.2.Mm, Mammalian Phenotype Ontology
Description: any structural anomaly of the nodules of antigen-activated, differentiating B cells, follicular dendritic cells, antigen-presenting T cells and macrophages in the spleen white pulp
Exact source: MP:0008472

Members (109):
- Terc (telomerase RNA component)
- Traf2 (TNF receptor-associated factor 2)
- Icos (inducible T cell co-stimulator)
- Mefv (Mediterranean fever)
- Rel (Rel proto-oncogene, NFKB subunit)
- Tcirg1 (T cell, immune regulator 1, ATPase, H+ transporting, lysosomal V0 protein A3)
- Abl1 (Abl proto-oncogene 1, non-receptor tyrosine kinase)
- Ltbr (lymphotoxin B receptor)
- Ptpn22 (protein tyrosine phosphatase, non-receptor type 22 (lymphoid))
- Lta (lymphotoxin A)
- Sema4d (sema domain, immunoglobulin domain (Ig), transmembrane domain (TM) and short cytoplasmic domain, (semaphorin) 4D)
- Efhd2 (EF hand domain containing 2)
- Prkcd (protein kinase C, delta)
- Bank1 (B cell scaffold protein with ankyrin repeats 1)
- Tnfrsf1a (tumor necrosis factor receptor superfamily, member 1a)
- Cd86 (CD86 antigen)
- Bhlhe40 (basic helix-loop-helix family, member e40)
- Itfg2 (integrin alpha FG-GAP repeat containing 2)
- Slc7a7 (solute carrier family 7 (cationic amino acid transporter, y+ system), member 7)
- Ahr (aryl-hydrocarbon receptor)
- Cd19 (CD19 antigen)
- H2-Ab1 (histocompatibility 2, class II antigen A, beta 1)
- C3 (complement component 3)
- Lgals9 (lectin, galactose binding, soluble 9)
- Pld4 (phospholipase D family member 4)
- Traf3ip2 (TRAF3 interacting protein 2)
- Tradd (TNFRSF1A-associated via death domain)
- Cd84 (CD84 antigen)
- C5ar1 (complement component 5a receptor 1)
- St3gal2 (ST3 beta-galactoside alpha-2,3-sialyltransferase 2)
- Ighm (immunoglobulin heavy constant mu)
- Mitf (melanogenesis associated transcription factor)
- Tnfrsf13b (tumor necrosis factor receptor superfamily, member 13b)
- Cxcr5 (C-X-C motif chemokine receptor 5)
- Cebpb (CCAAT/enhancer binding protein beta)
- Ikzf3 (IKAROS family zinc finger 3)
- Lat (linker for activation of T cells)
- Def6 (differentially expressed in FDCP 6)
- Cxcl13 (C-X-C motif chemokine ligand 13)
- Sh2d1a (SH2 domain containing 1A)
- Btk (Bruton agammaglobulinemia tyrosine kinase)
- Cd40lg (CD40 ligand)
- Bcl3 (B cell leukemia/lymphoma 3)
- Il2rg (interleukin 2 receptor, gamma chain)
- Nfatc2 (nuclear factor of activated T cells, cytoplasmic, calcineurin dependent 2)
- Rarres1 (retinoic acid receptor responder (tazarotene induced) 1)
- Spib (Spi-B transcription factor (Spi-1/PU.1 related))
- Rgs13 (regulator of G-protein signaling 13)
- Tnip1 (TNFAIP3 interacting protein 1)
- Sharpin (SHANK-associated RH domain interacting protein)
- Socs1 (suppressor of cytokine signaling 1)
- Cdh17 (cadherin 17)
- Mir155 (microRNA 155)
- Diaph1 (diaphanous related formin 1)
- Cabin1 (calcineurin binding protein 1)
- Mir146 (microRNA 146)
- Ncoa3 (nuclear receptor coactivator 3)
- Irf4 (interferon regulatory factor 4)
- Nfkbia (nuclear factor of kappa light polypeptide gene enhancer in B cells inhibitor, alpha)
- C4b (complement C4B)
- Pi16 (peptidase inhibitor 16)
- Fam76b (family with sequence similarity 76, member B)
- Bcl6 (B cell leukemia/lymphoma 6)
- Mapkapk2 (MAP kinase-activated protein kinase 2)
- Rgs1 (regulator of G-protein signaling 1)
- Dock8 (dedicator of cytokinesis 8)
- Mad2l1 (MAD2 mitotic arrest deficient-like 1)
- Ltb (lymphotoxin B)
- Il21 (interleukin 21)
- Scarf1 (scavenger receptor class F, member 1)
- Becn1 (beclin 1, autophagy related)
- Pik3cd (phosphatidylinositol-4,5-bisphosphate 3-kinase catalytic subunit delta)
- Galnt1 (polypeptide N-acetylgalactosaminyltransferase 1)
- Vav2 (vav guanine nucleotide exchange factor 2)
- Polb (polymerase (DNA directed), beta)
- St6galnac2 (ST6 (alpha-N-acetyl-neuraminyl-2,3-beta-galactosyl-1,3)-N-acetylgalactosaminide alpha-2,6-sialyltransferase 2)
- Ociad1 (OCIA domain containing 1)
- Tnf (tumor necrosis factor)
- Esr1 (estrogen receptor 1 (alpha))
- Cd37 (CD37 antigen)
- Tlr7 (toll-like receptor 7)
- Pgap3 (post-GPI attachment to proteins 3)
- Nfkb2 (nuclear factor of kappa light polypeptide gene enhancer in B cells 2, p49/p100)
- Cd40 (CD40 antigen)
- Tnfsf13 (tumor necrosis factor (ligand) superfamily, member 13)
- Ikzf1 (IKAROS family zinc finger 1)
- Fcamr (Fc receptor, IgA, IgM, high affinity)
- Tnfrsf21 (tumor necrosis factor receptor superfamily, member 21)
- Pou2af1 (POU domain, class 2, associating factor 1)
- Lax1 (lymphocyte transmembrane adaptor 1)
- Fas (Fas cell surface death receptor)
- Fgfr2 (fibroblast growth factor receptor 2)
- Icosl (icos ligand)
- Tyrobp (TYRO protein tyrosine kinase binding protein)
- Cd209a (CD209a antigen)
- Pkn1 (protein kinase N1)
- Cyp19a1 (cytochrome P450, family 19, subfamily a, polypeptide 1)
- Trip10 (thyroid hormone receptor interactor 10)
- Ncf2 (neutrophil cytosolic factor 2)
- Cd28 (CD28 antigen)
- Mybl1 (Myb proto-oncogene like 1)
- Tnfrsf11a (tumor necrosis factor receptor superfamily, member 11a, NFKB activator)
- Rragc (Ras-related GTP binding C)
- Gabpb2 (GA repeat binding protein, beta 2)
- Abcc10 (ATP-binding cassette, sub-family C member 10)
- Cr2 (complement receptor 2)
- S1pr2 (sphingosine-1-phosphate receptor 2)
- B3gnt5 (UDP-GlcNAc:betaGal beta-1,3-N-acetylglucosaminyltransferase 5)
- Asl (argininosuccinate lyase)
